Organism: Homo sapiens
Source: GenCC gene-disease validity submissions

Genes (1):
- LAMA5 (laminin subunit alpha 5): moderate (autosomal recessive, Ambry Genetics); strong (autosomal recessive, Labcorp Genetics (formerly Invitae)) PMID:201750 PMID:280460

Disease: nephrotic syndrome, IIa 26
Identifier: MONDO:0031061
